# periventricular stratum of r4Ve

Organism: Mus musculus
Source: Enrichr library Allen Brain Atlas
Set type: genes expressed above or below the brain average in a brain structure
Resource: http://www.brain-map.org/

Up-regulated or higher (301):
Abca13, Abca4, Abhd2, Acad8, Ace, Acy3, Adamtsl2, Adgrv1, Agr3, Aldh2, Alpl, Als2, Apoo, Aqp1, Arsk, Asb14, Atox1, Atp11a, Atp11c, Azgp1, Bgn, Bicc1, Bloc1s1, Bmp6, C11ORF97,
C12ORF56, C16ORF58, C19ORF81, C1ORF146, C1ORF192, C1ORF68, C20ORF96, C2ORF82, C4ORF51, C6ORF118, C6ORF165, C9ORF64, Ca14, Ca5a, Ca9, Cab39l, Cacfd1, Capsl, Ccdc15, Ccdc38, Ccnd3, Cd63, Cd69, Cd82, Cdh5,
Cdv3, Ces4a, Cflar, Cgnl1, Cklf, Cldn1, Cldn16, Cldn2, Cldn23, Clic3, Cln8, Cobll1, Cog7, Col11a2, Col8a1, Col9a2, Col9a3, Cpt1a, Crip3, Csgalnact2, Csrp2, Ctnna1, Ctsc, CTSV, Cul4b,
Cyp7a1, Dbh, Dbi, Ddx59, Dhrs13, Dmrta1, Dmxl1, Dnai3, Dnajc1, Dnajc3, Dock6, Dsg2, Ebpl, Efs, Egflam, Elovl7, Emb, Emx2, Eogt, Ephx1, Erlin2, F11r, F13a1, F5, Fan1,
Fance, Fancm, Folr1, Foxa3, Foxr1, Fzd4, Fzd6, Gabpa, Gata1, Gkap1, Gm2a, Gng5, Gnpda2, Gpa33, Gpx2, Gtf2e1, H13, Hadhb, Hectd3, Helq, Hemk1, Hmox1, Hoxc9, Hpdl, Ibtk,
Igfbp2, Igsf1, Igsf5, Il6ra, Ing5, Inhba, Inmt, Itgb2, Itgb5, Itpkb, Kdm4d, Kdm5d, KIAA0391, Kif9, Kl, Krt18, Lamb2, Lgals2, Lgals3bp, Limd1, Lipt2, Loxl2, Lrp10, Lrrc46, Ly6g5b,
Mael, Mavs, Mettl15, Mier3, Mill2, Mlf1, Moxd1, Mr1, Mrpl13, Mrps10, Ms4a5, Msgn1, Msx1, Mtrf1l, Naglu, Nanos3, Naxd, Nek9, Nox1, Noxo1, Nxn, Olfml1, Or6f1, Pabir1, Parn,
Parp4, Pbxip1, Pcdhb1, Pcnx3, Pcolce2, Pdgfrb, Pdpn, Pgpep1l, Phox2a, Pikfyve, Pkd2l1, Plac8, Plekha8, Plekhg2, Plekhn1, Plxnb2, Pm20d1, Poldip3, Pou2af3, Ppfibp2, Prodh2, Prom1, Prps2, Prss21, Ptgr2,
Ptprb, Pwwp3b, Pyroxd2, Rab22a, Rab33b, Rabgap1, Raver1, Rbp1, Recql4, Rfxank, Rgn, Rgs5, Rhbdd1, Rida, Rlim, RNASET2, Rnf152, Rps17, Rraga, SAA2-SAA4, Scaper, Scarf2, Sema3b, Serpinf1, Sgk1,
Slc16a1, Slc18a1, Slc19a1, Slc22a5, Slc23a2, Slc24a5, Slc28a3, Slc31a1, Slc39a13, Slc4a5, Slc67a1, Slco1c1, Smpdl3a, Sntb1, Sod3, Sorbs3, Sostdc1, Spag4, Spint2, Srsf9, Ss18, St6galnac2, Stard9, Steap1, Rp2,
Stra6, Stx17, Taar9, Tada2b, Taf5, Tbc1d9, Tbx15, Tc2n, Tcn2, Tekt4, Tgfb2, Timp3, Tinag, Tln1, Tmc6, Tmem176b, Tmem204, Tmem207, Tmem225, Tmem237, Tmem61, Tmem72, Tmprss11a, Tmtc4, Traf7,
Trim7, Trp53, Trpm3, Trpm7, Tspan32, Ttc12, Ttc38, Ttn, Ttr, Txlng, Tysnd1, Ube2u, Ubxn10, Usp39, Vcam1, Wdr86, Wfdc2, Wls, Xrra1, Zbtb49, Zfp593, Zfp69, Zkscan5, Znhit2, Zpbp,
Zup1

Down-regulated or lower (300):
Nox4, H2ac15, Fcrl1, Rpap2, Jph4, Mical1, LOC100132146, C14ORF39, Calb1, Il27ra, Ereg, Nop16, Erbb2, Angpt2, Pcdh1, Rcc1, Il2rb, Mgst1, Faim, Kctd16, Vti1b, Slc33a2, Fubp1, Rasl10a, C1ORF123,
Plec, Peli1, Ppwd1, Tmem213, Smpdl3b, Herc1, Nfu1, Ramp1, Pah, Rhebl1, Erlec1, Sdhaf4, Fblim1, Amacr, Dapk2, Ada, Icam5, CHST6, Hip1, Mpp3, Htr1a, Sla2, Cdca3, Ttc8, Fam53a,
Glod5, Man1c1, Tspyl1, Aco1, Lrrc40, Rnase10, Prss12, FUT10, Edn2, Rc3h1, Sfxn2, Nol3, Prss23, Pacrgl, Sstr1, Rnf144b, Rccd1, Dhfr, Dync1li1, Thap1, Yipf4, Cbx2, Xrcc2, Klhl10, Tesk2,
Etv5, Gdf2, Kcnh5, Tmem144, Camk2a, Agpat1, Rfesd, Cdc20, Orc5, Phf23, Gtf2e2, Klk12, Appbp2, Ppef2, Pafah1b2, Gabra4, Crls1, Cwf19l1, Ppp1r9b, Rars2, Ect2, C16ORF91, Gtf3a, Nxnl1, Slc38a11,
Hars2, Cyria, Dab1, Atp11b, Mid1ip1, Cd5, Sgce, Lect2, Lingo1, Mettl22, Sptlc3, Ddx39b, Zcchc9, Slc16a11, Rims2, Sirpb1a, Smc5, Pqbp1, SERPINA1, F2rl1, Hoxc12, C5ORF30, Ptpru, Il18rap, Smc4,
Ilkap, Gprc5a, Ssh3, Arf3, Gch1, P3h3, Cdca7, Acot8, Enox1, Rfc4, Grin2b, Med6, Rad51ap1, B3galnt1, Polr2c, Lmbr1, Eif4ebp2, Klhdc4, C1ORF54, Slc25a38, C1qtnf3, Cav3, Kras, Bcl7c, Dkkl1,
Il18bp, Napepld, Rassf1, Bnip2, Mbl2, Alkbh7, Cwc15, Fam171b, Zswim3, Tubb2a, Retreg1, Plb1, Parp9, C15ORF39, Lap3, Tomm6, Naa35, Nkd1, Ccdc86, Extl3, A1cf, Stmn4, Loxl4, Cnga2, Fermt1,
Gda, Ssu72, Mettl8, Pkd1, Sirt3, Zmynd11, Plac1, Eif3m, Ncaph, Xpo1, Scgb3a2, Tubg2, Htra1, Rtp4, Gabrb2, Uqcrq, Tdp1, Pla2g15, Mgat1, Hsd17b4, Slc22a16, Tmeff2, Lhx2, Bnc1, Zscan20,
Smpd4, Gnmt, Oplah, Dnase1l3, Ube2h, Cd300e, Metap2, Marcksl1, Dclre1b, Secisbp2l, Eras, Sqor, Zfp422, Dgcr8, Htra4, Rp1l1, Aadat, Zmat5, OR8H1, Chac2, Uhrf1, Bhlha15, SI, Il23r, Wdr5,
Rps6kb1, Dcaf12, Cox7a2, Dscam, Fam110a, KIAA1598, Alpi, Cnga1, Npy1r, Serpina10, Gsta3, Cpa1, Serpinb11, Alg9, Vps37c, Kri1, Polr2h, Pde8b, Ebp, Or10s1, Lhx6, Arg1, Srpx2, Spata2l, Snrnp70,
Zfpl1, Inpp1, Aadac, Arpp21, Dgkk, Tnrc18, Plscr1, Csmd1, Acsf3, Zdhhc4, Syt5, Trappc9, Gabbr2, Eepd1, Fgg, Lmx1b, Mab21l3, Kcnk16, Zswim1, Nup88, C10ORF54, Comt, Cdk19, Hbs1l, Slc17a4,
Slc66a1, Ciao3, Dnttip1, Proc, Rnpc3, Mfap2, Mpzl2, Hook2, Pdzd4, Vma22, Frat1, Grhl1, Tmcc3, Peli3, Epn2, Pdia5, Banp, Lipg, Litaf, Dok3, Ltf, Cxcl13, Nupr1, Six3, Psmb8
